Organism: Homo sapiens
Source: Harmonizome dataset NURSA Protein-Protein Interactions
Set type: interacting protein
Association: protein-protein associations by co-occurrence of proteins in complexes recovered using IP-MS
Measurement: protein complex by immuno-precipitation followed by mass spectrometry

Genes (1):
CSNK2A2

Gene list: EIF3J
eukaryotic translation initiation factor 3, subunit J. This gene encodes a core subunit of the eukaryotic initiation factor 3 complex, which participates in the initiation of translation by aiding in the recruitment of protein and mRNA components to the 40S ribosome. There are pseudogenes for this gene on chromosomes 1, 3, and 9. Alternative splicing results in multiple transcript variants encoding different isoforms. [provided by RefSeq, Sep 2013] (NCBI Entrez Gene Database, 8669)
Link: http://www.ncbi.nlm.nih.gov/gene/8669
